Gene list: abnormal rostral-caudal body axis extension
Species: Mus musculus (genes given as human orthologs)
Database: Harmonizome dataset MPO Gene-Phenotype Associations
Description: anomaly in or failure of the long (rostral-caudal) axis of the body to elongate normally once patterning has been established (Mammalian Phenotype Ontology, MP_0003885)
Link: http://www.informatics.jax.org/searches/Phat.cgi?id=MP:0003885
Set type: phenotype
Association: gene-phenotype associations from phenotyping studies of knockout mice
Measurement: association by various assays depending on phenotype

Genes (14):
FGFR1, YAP1, CYFIP1, C2CD3, RAC1, SALL4, PTPN12, NCSTN, PHACTR4, EPB41L5, RDH10, PDPK1, SOX9, AFDN
